# protein localization to Cajal body

Organism: Homo sapiens
Source: Gene Ontology annotations
Aspect: biological process
Evidence codes: HMP high-throughput mutant phenotype; IDA direct assay

A process in which a protein is transported to, or maintained in, a location within a Cajal body.

Genes annotated directly (2):
- DKC1 (dyskerin pseudouridine synthase 1): acts upstream of or within, HMP (has input WRAP53; causally upstream of positive regulation of telomere maintenance via telomerase) PMID:25467444
- WRAP53 (WD repeat containing antisense to TP53): involved in, IDA PMID:22547674; IDA (causally upstream of positive regulation of telomere maintenance via telomerase; has input TERT) PMID:25467444

Identifier: GO:1904867
Synonyms: protein localisation in Cajal body; protein localisation to Cajal body; protein localization in Cajal body
Parent terms: is a protein localization to nuclear body
